Organism: Homo sapiens
Source: Harmonizome dataset ClinVar Gene-Phenotype Associations 2025
Set type: phenotype
Association: gene-phenotype associations by crowd-sourced curation
Measurement: genetic association by literature curation

Genes (13):
NTF4, MYOC, CYP1B1, ASB10, TBK1, WDR36, TEK, OPTN, ZEB1, CREBBP, MED12, LTBP3, EFEMP1

Gene set: Glaucoma
An ocular disease, occurring in many forms, having as its primary characteristics an unstable or a sustained increase in the intraocular pressure which the eye cannot withstand without damage to its structure or impairment of its function. The consequences of the increased pressure may be manifested in a variety of symptoms, depending upon type and severity, such as excavation of the optic disk, hardness of the eyeball, corneal anesthesia, reduced visual acuity, seeing of colored halos around lights, disturbed dark adaptation, visual field defects, and headaches. (Dictionary of Visual Science, 4th ed). Increased pressure in the eyeball due to obstruction of the outflow of aqueous humor. (Experimental Factor Ontology, EFO_0000516)
Link: https://www.ncbi.nlm.nih.gov/medgen/42224
